Phenotype: abnormal peripheral nervous system regeneration
Species: Mus musculus
Database: Mouse Genome Informatics, Mammalian Phenotype annotations of single-gene genotypes
Description: anomaly in the renewal, repair, and/or regrowth of peripheral nervous system tissue following injury or disease
Identifier: MP:0004220
Synonyms: abnormal PNS regeneration
Parent terms: is a abnormal nervous system regeneration
Child terms with annotated genes: delayed peripheral nervous system regeneration (5)

Genes whose perturbation gives this phenotype (11):
- Cd36 (CD36 molecule): Cd36<tm1Mfe>/Cd36<tm1Mfe> PMID:12823473
- Folh1 (folate hydrolase 1): Folh1<tm1Nle>/Folh1<tm1Nle> PMID:16190866
- Large1 (LARGE xylosyl- and glucuronyltransferase 1): Large1<enr-Tg(MbpReg)36Pop>/Large1<enr-Tg(MbpReg)36Pop> PMID:7472477; Large1<enr-Tg(MbpReg)36Pop>/Large1<+> PMID:7472477
- Ngfr (nerve growth factor receptor (TNFR superfamily, member 16)): Ngfr<tm1Jae>/Ngfr<tm1Jae> PMID:11745667
- Nos1 (nitric oxide synthase 1, neuronal): Nos1<tm1Plh>/Nos1<tm1Plh> PMID:11992469
- Nos2 (nitric oxide synthase 2, inducible): Nos2<tm1Mrl>/Nos2<tm1Mrl> PMID:11379816
- Ntrk2 (neurotrophic tyrosine kinase, receptor, type 2): Ntrk2<tm1.1Lfr>/Ntrk2<+> PMID:11745667
- Ptprf (protein tyrosine phosphatase receptor type F): Ptprf<tm1Wjh>/Ptprf<tm1Wjh> PMID:12653975
- Rhoq (ras homolog family member Q): Rhoq<tm1b(EUCOMM)Hmgu>/Rhoq<tm1b(EUCOMM)Hmgu> PMID:33156548
- Scyl1 (SCY1-like 1 (S. cerevisiae)): Scyl1<mdf>/Scyl1<mdf>
- Wld (wallerian degeneration): Wld<s>/Wld<s> PMID:8349851

Further genes annotated to more specific terms (1):
Serpine2
